Set: ribonucleoside bisphosphate metabolic process
Species: Homo sapiens
Database: Harmonizome dataset GO Biological Process Annotations 2015
Description: The chemical reactions and pathways involving a ribonucleoside bisphosphate, a compound consisting of a nucleobase linked to a ribose sugar esterified with one phosphate group attached to each of two different hydroxyl groups on the sugar. (Gene Ontology, GO_0033875)
Link: http://amigo.geneontology.org/amigo/term/GO:0033875
Set type: biological process

Genes (35):
ACACA ACACB ACLY ACOT7 BPNT1 COASY CROT DCAKD ENPP1 HMGCR MCCC2 MCEE MLYCD NUDT7 PANK1 PANK2 PANK3 PANK4 PAPSS1 PAPSS2 PPCDC PPCS SLC26A1 SLC26A2 SLC35B2
SLC35B3 SULT1A1 SULT1A2 SULT1B1 SULT1C2 SULT1C4 SULT1E1 SULT2A1 SULT2B1 SULT4A1
